USP22 (ubiquitin specific peptidase 22)
Homo sapiens, GTRD 20.06

Method: at least one ChIP-seq meta-cluster of the factor in the promoter, -1000 to +100 bp from the transcription start site

Bound genes (4):
GPR137 KMT2A PTPRF RUFY1
